Organism: Homo sapiens
Source: Harmonizome dataset GeneRIF Biological Term Annotations
Set type: biological term
Association: gene-biological term associations from literature-supported statements describing functions of genes
Measurement: association by literature curation

Genes (174):
PGR, SUV39H1, PLK2, CD34, PMS2, RELL1, NCOR1, SCRIB, LIN28A, MUC16, TSPY1, MAP1LC3B, OSBPL11, GTPBP3, BST2, UCHL1, DNAJB11, GDF6, CCND1, PRKN, TNS2, SERGEF, MSH3, MIR210, ACE2,
SEC16A, MUTYH, NEDD4, LLGL1, ALKBH8, BAK1, MMP1, PRKACB, NEWENTRY, BCL2, TREM1, AR, RARB, EGR1, PIK3CA, RHOQ, CADM1, MPP3, HSPA5, INPP5D, CDK2, PTGER2, PTEN, ASL, BNIPL,
SIAH1, BID, PPP1CA, AHCYL1, RPS13, ACE, SIRT1, ATG13, CDH1, TP53, GABARAP, RAB5A, CDC25A, ATG5, VAMP1, TADA3, CRYAA, SLIT2, NAA50, ZFAND2B, MTCH2, CNKSR3, DMC1, RELL2, NAA10,
TRIT1, S100B, APC, VSIR, OSBPL9, AXL, EZH2, NDUFAF6, CDKN1A, SPPL3, CDC42, CC2D1B, RAD51, MIR155, GAD1, FLG, WHAMM, KIF20A, CHL1, KDM4A, LAT2, PROX1, PDLIM7, ATOX1, ETS1,
MLH1, ZWILCH, CERS5, CFB, CDKN2A, MME, CLEC4M, SNAP23, AKT1, UCP2, NIPBL, TADA2B, ARIH1, ULK1, HLA-A, SSX2IP, ATG12, ISCU, MIR32, PHF19, SLC8A1, SET, SSX2, PES1, TOR1A,
MCM3AP, CC2D1A, ALS2, STX1A, HMGA1, FIS1, ACOT12, TYW2, KLHL9, TP63, UBE2L3, ABCG2, MAPK1, IL18, PDCD4, FAM3A, FILIP1, SYNPR, MAPK14, MAPK8, BNIP2, CPAP, ALS2CL, KAT2A, UNG,
SLC37A4, MAP2K4, ARHGEF28, SNAP25, GATA2, NAA15, PAK4, ATP7A, MIR21, CLMP, FBXO11, MCL1, MSH2, RHOD, RPS3A, NOD2, KMT2A, AIFM2, MAN2A1, ATG3, PITPNM3, METRNL, NDC1, DAZL

Gene set: homologue
